LOFENTANIL
Homo sapiens, Probes & Drugs

Targets (4):
- OPRL1 (opioid related nociceptin receptor 1): cellular pActivity 7.62
- OPRM1 (opioid receptor mu 1): biochemical pActivity 9.6
- OPRD1 (opioid receptor delta 1): biochemical pActivity 9.6
- OPRK1 (opioid receptor kappa 1): biochemical pActivity 9.6
